glycerol kinase deficiency
Drosophila melanogaster, Alliance of Genome Resources disease annotations

An inherited metabolic disorder characterized_by wide range of phenotypic variability; patients can have severe metabolic and CNS abnormalities, while others possess hyperglycerolemia and glyceroluria with no other apparent phenotype and that has material basis in mutation in the GK gene on chromosome Xp21.

Identifier: DOID:0060363
Synonyms: DEFICIENCY OF GLYCEROL KINASE; GK1 deficiency; GKD; GK deficiency; hyperglycerolemia
Parent terms: is a carbohydrate metabolic disorder
Evidence codes: IEA electronic annotation

Associated genes (3):
- CG8298 (uncharacterized protein): implicated via orthology, IEA based on GK (Hsa), Gk (Mmu), R11F4.1 (Cel)
- Gk2 (Glycerol kinase 2): implicated, CEA (P{UAS-Gk2.RNAi}unspecified) PMID:22427807 | implicated via orthology, IEA based on Gk (Mmu), R11F4.1 (Cel)
- Gk1 (Glycerol kinase 1): implicated, CEA (P{UAS-Gk1.RNAi}unspecified) PMID:22427807 | implicated via orthology, IEA based on GK (Hsa), Gk (Mmu), R11F4.1 (Cel)
